Exc L3-5 Fezf2 Linc01107 (id:204)
Homo sapiens, Enrichr library HuBMAP ASCT plus B augmented w RNAseq Coexpression

Set type: marker genes of a cell type
Resource: https://hubmapconsortium.github.io/ccf-asct-reporter/

Genes (99):
- DCN (decorin)
- APLNR (apelin receptor)
- ITGA9 (integrin subunit alpha 9)
- NDRG2 (NDRG family member 2)
- PPP1R1A (protein phosphatase 1 regulatory inhibitor subunit 1A)
- KDR (kinase insert domain receptor)
- GALNT15 (polypeptide N-acetylgalactosaminyltransferase 15)
- ABCC9 (ATP binding cassette subfamily C member 9)
- ACKR1 (atypical chemokine receptor 1 (Duffy blood group))
- FMO2 (flavin containing dimethylaniline monoxygenase 2)
- PRELP (proline and arginine rich end leucine rich repeat protein)
- CHL1 (cell adhesion molecule L1 like)
- SEMA6D (semaphorin 6D)
- RAPGEF5 (Rap guanine nucleotide exchange factor 5)
- ANK2 (ankyrin 2)
- A2M (alpha-2-macroglobulin)
- RAMP3 (receptor activity modifying protein 3)
- PCDH17 (protocadherin 17)
- PLP1 (proteolipid protein 1)
- KALRN (kalirin RhoGEF kinase)
- ITGA8 (integrin subunit alpha 8)
- ADGRB3 (adhesion G protein-coupled receptor B3)
- GPIHBP1 (glycosylphosphatidylinositol anchored high density lipoprotein binding protein 1)
- NOTCH4 (notch receptor 4)
- ARHGEF15 (Rho guanine nucleotide exchange factor 15)
- TDRD10 (tudor domain containing 10)
- PREX2 (phosphatidylinositol-3,4,5-trisphosphate dependent Rac exchange factor 2)
- TEK (TEK receptor tyrosine kinase)
- IGF1 (insulin like growth factor 1)
- RAPGEF4 (Rap guanine nucleotide exchange factor 4)
- RXRG (retinoid X receptor gamma)
- KCNN3 (potassium calcium-activated channel subfamily N member 3)
- GUCY1A2 (guanylate cyclase 1 soluble subunit alpha 2)
- EMCN (endomucin)
- PTPRB (protein tyrosine phosphatase receptor type B)
- MEOX2 (mesenchyme homeobox 2)
- GJA4 (gap junction protein alpha 4)
- CCL14 (C-C motif chemokine ligand 14)
- FLT1 (fms related receptor tyrosine kinase 1)
- JAM2 (junctional adhesion molecule 2)
- DPT (dermatopontin)
- COL14A1 (collagen type XIV alpha 1 chain)
- MMRN2 (multimerin 2)
- ADH1B (alcohol dehydrogenase 1B (class I), beta polypeptide)
- CADM3 (cell adhesion molecule 3)
- CDH5 (cadherin 5)
- RAMP2 (receptor activity modifying protein 2)
- SPARCL1 (SPARC like 1)
- TIE1 (tyrosine kinase with immunoglobulin like and EGF like domains 1)
- ADGRL4 (adhesion G protein-coupled receptor L4)
- RERGL (RERG like)
- ACACB (acetyl-CoA carboxylase beta)
- CLEC14A (C-type lectin domain containing 14A)
- ADCYAP1R1 (ADCYAP receptor type I)
- VWF (von Willebrand factor)
- TMEM132C (transmembrane protein 132C)
- CD34 (CD34 molecule)
- ITIH5 (inter-alpha-trypsin inhibitor heavy chain 5)
- APOD (apolipoprotein D)
- FHL5 (four and a half LIM domains 5)
- C14orf180 (chromosome 14 open reading frame 180)
- LMOD1 (leiomodin 1)
- AQP1 (aquaporin 1 (Colton blood group))
- RNASE1 (ribonuclease A family member 1, pancreatic)
- NTRK2 (neurotrophic receptor tyrosine kinase 2)
- FAM13C (family with sequence similarity 13 member C)
- SCN7A (sodium voltage-gated channel alpha subunit 7)
- VSTM4 (V-set and transmembrane domain containing 4)
- COX4I2 (cytochrome c oxidase subunit 4I2)
- SORBS1 (sorbin and SH3 domain containing 1)
- C1QTNF7 (C1q and TNF related 7)
- ADGRF5 (adhesion G protein-coupled receptor F5)
- DAAM2 (dishevelled associated activator of morphogenesis 2)
- SCN4B (sodium voltage-gated channel beta subunit 4)
- LYVE1 (lymphatic vessel endothelial hyaluronan receptor 1)
- ABCA8 (ATP binding cassette subfamily A member 8)
- LGI4 (leucine rich repeat LGI family member 4)
- ATP1A2 (ATPase Na+/K+ transporting subunit alpha 2)
- CHRDL1 (chordin like 1)
- EDNRB (endothelin receptor type B)
- RUNX1T1 (RUNX1 partner transcriptional co-repressor 1)
- SLCO2B1 (solute carrier organic anion transporter family member 2B1)
- RGS5 (regulator of G protein signaling 5)
- FGD5 (FYVE, RhoGEF and PH domain containing 5)
- ADCY5 (adenylate cyclase 5)
- C7 (complement C7)
- LPL (lipoprotein lipase)
- TMEM100 (transmembrane protein 100)
- FAM107A (family with sequence similarity 107 member A)
- LDB2 (LIM domain binding 2)
- BCL6B (BCL6B transcription repressor)
- SMOC2 (SPARC related modular calcium binding 2)
- RASL12 (RAS like family 12)
- IGSF21 (immunoglobin superfamily member 21)
- SLC6A1 (solute carrier family 6 member 1)
- PDLIM3 (PDZ and LIM domain 3)
- RHOJ (ras homolog family member J)
- BTNL9 (butyrophilin like 9)
- FRZB (frizzled related protein)
